# methyltransferase cap1 activity

Organism: Rattus norvegicus
Source: Gene Ontology annotations
Aspect: molecular function
Evidence codes: IBA biological aspect of ancestor; IEA electronic annotation; ISO sequence orthology; ISS sequence or structural similarity

Catalysis of the reaction: a 5'-end (N(7)-methyl 5'-triphosphoguanosine)-ribonucleoside in mRNA or snRNA + S-adenosyl-L-methionine = a 5'-end (N(7)-methyl 5'-triphosphoguanosine)-(2'-O-methyl-ribonucleoside) in mRNA or snRNA + S-adenosyl-L-homocysteine + H+. This activity catalyzes the methylation of the ribose on the first transcribed nucleotide of mRNAs and snRNAs.

Genes annotated directly (2):
- Cmtr1 (cap methyltransferase 1): enables, IEA; ISS; IBA; ISO
- Cmtr2 (cap methyltransferase 2): enables, IBA

Identifier: GO:0004483
Parent terms: is a O-methyltransferase activity; is a RNA methyltransferase activity
